Set: mir1271
Organism: Homo sapiens
Source: Harmonizome dataset GeneRIF Biological Term Annotations
Set type: biological term
Association: gene-biological term associations from literature-supported statements describing functions of genes
Measurement: association by literature curation
microRNA 1271. microRNAs (miRNAs) are short (20-24 nt) non-coding RNAs that are involved in post-transcriptional regulation of gene expression in multicellular organisms by affecting both the stability and translation of mRNAs. miRNAs are transcribed by RNA polymerase II as part of capped and polyadenylated primary transcripts (pri-miRNAs) that can be either protein-coding or non-coding. The primary transcript is cleaved by the Drosha ribonuclease III enzyme to produce an approximately 70-nt stem-loop precursor miRNA (pre-miRNA), which is further cleaved by the cytoplasmic Dicer ribonuclease to generate the mature miRNA and antisense miRNA star (miRNA*) products. The mature miRNA is incorporated into a RNA-induced silencing complex (RISC), which recognizes target mRNAs through imperfect base pairing with the miRNA and most commonly results in translational inhibition or destabilization of the target mRNA. The RefSeq represents the predicted microRNA stem-loop. [provided by RefSeq, Sep 2009] (NCBI Entrez Gene Database, 100302203)

Genes (2):
- GPC3 (glypican 3)
- MIR1271 (microRNA 1271)
